Organism: Rattus norvegicus
Source: Rat Genome Database disease ontology annotations (part 1 of 2)
Evidence codes: IDA direct assay; IEP expression pattern; ISO sequence orthology; ISS sequence or structural similarity

Genes annotated directly (535):
- Hoxa9: ISO from CTD PMID:22541086
- Zrsr2: ISO PMID:25550361; ISO PMID:32027246
- Homer2: ISO from ClinVar PMID:25741868
- Pxdn: ISO from CTD PMID:17330099
- Jak2: ISO from OMIM; ISO from CTD PMID:16247455
- Cst3: ISO from CTD PMID:17330099
- Osbpl2: ISO from ClinVar PMID:24033266
- Cnr2: ISO from CTD PMID:15039279
- Rubcn: ISO from ClinVar PMID:25741868
- Tyms (thymidylate synthetase): susceptibility, ISO PMID:18774170
- Mfn2: ISO from ClinVar PMID:16043786
- Ap4m1: ISO from ClinVar PMID:25741868
- Ccnd1: ISO from ClinVar; ISO PMID:22391157 | treatment, ISO PMID:21928377
- Vps13b: ISO from ClinVar PMID:16648375
- Szt2: ISO from ClinVar PMID:25741868
- Frem1: ISO from ClinVar PMID:25736269
- Dmxl2: ISO from ClinVar PMID:25741868
- Dnah8: ISO from ClinVar PMID:25741868
- Syngr1: ISO from CTD PMID:17330099
- Il1a: treatment, ISO PMID:2460157
- Dlec1: ISO from ClinVar | treatment, ISO PMID:27168825
- Chic2: ISO from CTD; ISO from OMIM
- Atrn: ISO from ClinVar PMID:25741868
- Nfkb2: ISO from ClinVar PMID:24033266
- Pik3cd: ISO from ClinVar PMID:25741868
- Cebpd: ISO from CTD PMID:17234736
- Scn8a: ISO from ClinVar PMID:25741868
- Ccna1: ISO from ClinVar; ISO PMID:10068680
- Ggcx: ISO from ClinVar PMID:25741868
- Alas2: ISO from ClinVar PMID:25741868
- Fra10ac1: ISO from ClinVar PMID:25741868
- Cycs: ISO from ClinVar PMID:25741868
- Abcd4: ISO from ClinVar PMID:25741868
- Dysf: ISO from ClinVar PMID:16199547
- Mllt10: ISO from CTD; ISO from OMIM; ISO from ClinVar PMID:25741868
- Aldh7a1 (aldehyde dehydrogenase 7 family, member A1): ISO from ClinVar PMID:25741868
- Nectin2: ISO from CTD PMID:29855615
- Nup98: ISO from CTD PMID:21441929
- Rasgrp1: ISO from CTD PMID:21441929
- Cntnap2: ISO from ClinVar PMID:18414213
- Wdr36: ISO from ClinVar PMID:28492532
- Tet2: ISO PMID:23389918 | disease progression, ISO PMID:25200248
- Lpp: ISO from CTD; ISO from OMIM; ISO from ClinVar PMID:25741868
- Cox10: ISO from ClinVar PMID:22592081
- Chmp5: ISO from CTD PMID:17708794
- Xpc: ISO from ClinVar PMID:18414213; ISO from ClinVar PMID:25741868
- Il10: disease progression, ISO PMID:23357299
- Gstp1: susceptibility, ISO PMID:11553769; ISO PMID:11906705; ISO PMID:21729529
- Dnajc21 (DnaJ heat shock protein family (Hsp40) member C21): ISO from ClinVar PMID:25741868
- Col6a2: ISO from ClinVar PMID:15689448
- Lpar1 (lysophosphatidic acid receptor 1): ISO from CTD PMID:17330099
- Txnrd2: ISO from ClinVar PMID:16199547
- Alg6: ISO from ClinVar PMID:28492532
- Bbs9: ISO from ClinVar PMID:25741868
- Hmox1 (heme oxygenase 1): IEP PMID:19268504
- Gpt2: ISO from ClinVar PMID:25741868
- Pex1: ISO from ClinVar PMID:25741868
- Anxa6 (annexin A6): ISO from ClinVar; ISO from CTD PMID:17330099
- Actg1 (actin, gamma 1): ISO from ClinVar PMID:24033266
- P3h1: ISO from ClinVar PMID:25741868
- Brwd3: ISO from ClinVar PMID:25741868
- Cep63: ISO from ClinVar PMID:18414213
- Agrn: ISO from ClinVar; ISO from CTD PMID:17330099
- Pms2: ISO from ClinVar PMID:28492532
- Zcchc8: ISO from ClinVar PMID:25741868
- Ehd3: ISO from CTD PMID:17330099
- Hax1: ISO from ClinVar PMID:16199547
- Cfap418: ISO from ClinVar PMID:28492532
- Samhd1: severity, ISO PMID:30474474
- Nos3: disease progression, ISO PMID:24684492
- Fgfr1: ISO PMID:23777766; ISO PMID:27005999 | treatment, ISO PMID:22683780
- Cdh1: ISO from ClinVar | disease progression, ISO PMID:15863205
- Cbl: ISO from ClinVar | disease progression, ISO PMID:22131879
- Etv6: ISO from CTD; ISO from OMIM; ISO PMID:10502316; 3 more
- Abca1: ISO from ClinVar PMID:15935359
- Id2 (inhibitor of DNA binding 2): ISO from CTD PMID:17330099
- Fxyd6: ISO from CTD PMID:17330099
- Kdsr (3-ketodihydrosphingosine reductase): ISO from ClinVar PMID:25741868
- Dock8: ISO from ClinVar PMID:24033266
- Lamb1: ISO from ClinVar PMID:16199547
- Crispld2: ISO from ClinVar PMID:25741868
- Lig4: ISO from ClinVar PMID:28492532
- Coq8b: ISO from ClinVar PMID:25741868
- Runx1t1 (RUNX1 partner transcriptional co-repressor 1): ISO from ClinVar; ISO from CTD PMID:18206229
- H1f0: ISO from CTD PMID:17330099
- Pign: ISO from ClinVar PMID:25741868
- Tgfb1: ISO from ClinVar PMID:25741868
- Braf: ISO from ClinVar PMID:25741868
- Mdm2: ISO from ClinVar | disease progression, ISO PMID:11064355
- Lrba: ISO from ClinVar PMID:25741868
- Bmi1: ISO PMID:16105758
- Col6a1: ISO from ClinVar PMID:25741868
- Vegfa: disease progression, ISO PMID:17983459
- Dapk1: ISO from ClinVar; ISO from CTD PMID:19874806
- Sting1 (stimulator of interferon response cGAMP interactor 1): ISO from ClinVar PMID:25741868
- Rars2: ISO from ClinVar PMID:25741868
- Zeb2: ISO from ClinVar PMID:28492532
- Cplane1: ISO from ClinVar PMID:25741868
- Invs: ISO from ClinVar PMID:25741868
- Cd36: ISO from ClinVar PMID:25741868
- Pc: ISO from ClinVar PMID:28492532
- Egf (epidermal growth factor): ISO from ClinVar PMID:25741868
- Ahdc1: ISO from ClinVar PMID:25741868
- Tdp1 (tyrosyl-DNA phosphodiesterase 1): ISO from ClinVar PMID:25741868
- Ncoa2 (nuclear receptor coactivator 2): ISO from ClinVar; ISO PMID:12676584
- Actn4: ISO from ClinVar PMID:25741868
- Dock7: ISO from ClinVar PMID:28492532
- Il6: disease progression, ISO PMID:23357299 | treatment, ISO PMID:8892684
- Lrrc56: ISO from ClinVar PMID:11150980
- Ezh2: ISO PMID:21125401 | disease progression, ISO PMID:22677129 | susceptibility, ISO PMID:23099237
- Kmt2c: ISO from ClinVar; ISO from CTD PMID:24794707
- Abcg2: disease progression, ISO PMID:26512967 | treatment, ISO PMID:12145683
- Nt5c3a (5'-nucleotidase, cytosolic IIIA): ISO from ClinVar PMID:25741868
- Bard1: ISO from ClinVar PMID:28492532
- Ercc1: ISO from ClinVar; ISO PMID:18604718; ISO PMID:21942242; 1 more | treatment, ISO PMID:16507781
- Cflar: disease progression, ISO PMID:23167276
- Snx14 (sorting nexin 14): ISO from ClinVar PMID:25741868
- Pomt1: ISO from ClinVar PMID:18414213
- Wac (WW domain containing adaptor with coiled-coil): ISO from ClinVar PMID:25741868
- Fas: ISO from CTD PMID:7579353; ISO PMID:8870373 | susceptibility, ISO PMID:12907599
- Asxl1 (ASXL transcriptional regulator 1): ISO from ClinVar; ISS from MouseDO | disease progression, ISO PMID:20693432
- Adcy7: ISO from ClinVar; ISO from CTD PMID:18206229
- Mki67: ISO from ClinVar PMID:25741868
- Card14: ISO from ClinVar PMID:25741868
- Hivep1 (HIVEP zinc finger 1): ISO from ClinVar PMID:28492532
- Mylk3: ISO from ClinVar PMID:25741868
- Cep104 (centrosomal protein 104): ISO from ClinVar PMID:25741868
- Lamb2: ISO from ClinVar PMID:25741868
- Vsig4: ISO from CTD PMID:18206229
- Asmtl: ISO from ClinVar; ISO from CTD PMID:17330099
- Cep164: ISO from ClinVar PMID:25741868
- Ptprc: ISO from ClinVar PMID:25741868
- Trh: ISO from CTD PMID:18206229
- Met: ISO from CTD PMID:22683780
- Alg1: ISO from ClinVar PMID:16199547
- Ctsz: ISO from CTD PMID:17330099
- Syne1: ISO from ClinVar PMID:25401298
- Pgm2: ISO from ClinVar PMID:25741868
- Inpp4b: ISO from CTD PMID:29415082
- Gpx1: disease progression, ISO PMID:26950655 | susceptibility, ISO PMID:26823947 | treatment, ISO PMID:22930375
- Mysm1 (myb-like, SWIRM and MPN domains 1): ISO from ClinVar PMID:28492532
- Dnmt1: ISO PMID:11222358; ISO from ClinVar PMID:25741868
- Sbf2: ISO from ClinVar PMID:25741868
- Alpk3: ISO from ClinVar PMID:24033266
- Stat3: ISO from CTD PMID:19796711
- Ddx41: ISO from ClinVar PMID:25741868
- Cd44: ISO from ClinVar; ISO from CTD PMID:23098472
- Setd2: ISO from ClinVar PMID:24509477
- Ifi30: ISO from ClinVar; ISO from CTD PMID:17330099
- Idh1: ISO from CTD PMID:25324972; ISO from ClinVar PMID:27993330 | disease progression, ISO PMID:20368543; ISO PMID:25324972
- Abcc3 (ATP binding cassette subfamily C member 3): ISO from ClinVar | disease progression, ISO PMID:26512967
- Rab3gap2: ISO from ClinVar PMID:25741868
- Clcn2: ISO from ClinVar PMID:25741868
- Fig4: ISO from ClinVar PMID:25741868
- Eno2: ISO from CTD PMID:17330099
- Depdc5 (DEP domain containing 5, GATOR1 subcomplex subunit): ISO from ClinVar PMID:25741868
- Sgk1: ISO from ClinVar; ISO from CTD PMID:17330099
- Ryr2: ISO from ClinVar PMID:25741868
- Gtf2i: ISO from CTD PMID:18206229
- Birc2: ISO from ClinVar PMID:25741868
- Diaph1: ISO from ClinVar PMID:24033266
- Trio: ISO from ClinVar; ISO from CTD PMID:18206229
- Acot9 (acyl-CoA thioesterase 9): ISO from ClinVar PMID:25741868
- Serpinh1: ISO from ClinVar PMID:25741868
- Bcl2l1: severity, ISO PMID:11410409
- Letm1: ISO from ClinVar PMID:28492532
- Fbxo38: ISO from ClinVar PMID:28492532
- Flt3: ISO from OMIM; ISO from ClinVar PMID:11290608; ISO PMID:11290608; 5 more | disease progression, ISO PMID:16642044 | treatment, ISO PMID:23969938
- Pole: ISO from ClinVar PMID:25741868
- Vps13a: ISO from ClinVar PMID:25741868
- Notch1: ISO from ClinVar PMID:15472075
- Tnfsf10: ISO from ClinVar; ISO from CTD PMID:12780785
- Recql4: ISO from ClinVar PMID:17576681
- Tgfbr1: ISO from ClinVar PMID:25741868
- Ddx3x: ISO from ClinVar PMID:28492532
- Mvk (mevalonate kinase): ISO from ClinVar PMID:16835861
- Hras: ISO from ClinVar PMID:11150980
- Ttn: ISO from ClinVar PMID:22335739
- Spag1: ISO from ClinVar PMID:25741868
- Ehmt2: ISO from CTD PMID:24532712 | disease progression, ISO PMID:24532712
- Rac3: ISO from CTD PMID:35331739
- Dnmt3a: ISO from OMIM; ISO PMID:11222358; ISO PMID:22291079; 2 more | disease progression, ISO PMID:24512939; ISO PMID:26242829 | susceptibility, ISO PMID:21415852 | treatment, ISO PMID:25609058
- Fancc: susceptibility, ISO PMID:12670332
- Strc: ISO from ClinVar PMID:24033266
- Neb: ISO from ClinVar PMID:25741868
- Idh2: ISO from ClinVar PMID:20171147; ISO from CTD PMID:25324972 | disease progression, ISO PMID:20368543; ISO PMID:25324972
- Adk (adenosine kinase): ISO from ClinVar PMID:28492532
- Cdc14a: ISO from ClinVar PMID:24033266
- Lig1: ISO from ClinVar PMID:24033266
- Svil: ISO from CTD PMID:17330099
- Sh3gl1: ISO from CTD; ISO from OMIM
- Ercc2: ISO PMID:22496165 | disease progression, ISO PMID:20141440; ISO PMID:21394217
- Fermt2 (FERM domain containing kindlin 2): disease progression, ISO PMID:22391155
- Atp7b: ISO from ClinVar PMID:25741868
- Rasgrp2: ISO from ClinVar PMID:19064721
- Arid4a: ISO from ClinVar; ISS from MouseDO
- Mir155: ISO PMID:26923190; ISO PMID:28989535
- Npm1: ISO from OMIM; ISO from ClinVar PMID:15659725; ISO PMID:15659725; 4 more | disease progression, ISO PMID:17957027; ISO PMID:25992555 | onset, ISO PMID:21441929
- Ctnna1: ISO from ClinVar; ISO from CTD PMID:17330099
- Clmn: ISO from ClinVar PMID:25741868
- Phyh: ISO from ClinVar PMID:14974078
- Trappc9: ISO from ClinVar PMID:25741868
- Itgav: ISO from ClinVar | treatment, ISO PMID:23770013
- Ephx1: ISO PMID:11849215; ISO from CTD PMID:29605894
- Insl6: ISO from ClinVar PMID:25741868
- Slc3a1: ISO from ClinVar PMID:25741868
- Itpr1: ISO from ClinVar PMID:25741868
- Utp4: ISO from ClinVar PMID:28492532
- RT1-Bb: ISO from ClinVar; ISO PMID:17237562; ISO PMID:20051322
- Csf3: ISO from CTD PMID:7528855 | treatment, ISO PMID:10673519
- Cd9: ISO from CTD PMID:17330099
- Ptpn11: ISO from CTD PMID:27992414
- Pdgfra: ISO from ClinVar PMID:20169295
- Nbea: ISO from ClinVar PMID:25741868
- Ncor2: ISO from ClinVar PMID:25741868
- Stim1: ISO from ClinVar PMID:25741868
- Calr: ISO from ClinVar; ISO PMID:26640226
- Card11 (caspase recruitment domain family, member 11): ISO from ClinVar PMID:25741868
- Lama5: ISO from ClinVar PMID:25741868
- Trip11: ISO from ClinVar PMID:25741868
- Fadd: disease progression, ISO PMID:15520222
- Klf1: disease progression, ISO PMID:19097174
- Phgdh: ISO from ClinVar PMID:25741868
- Kras: ISO from CTD; ISO from OMIM; ISO from ClinVar PMID:12720172; 3 more
- Abcc6 (ATP binding cassette subfamily C member 6): ISO from ClinVar PMID:25741868
- Rac2: ISO from CTD PMID:35331739
- Tnfsf9: ISO PMID:11564827
- Ntrk3: ISO from CTD PMID:29119387
- Zfyve27: ISO from ClinVar PMID:16826525
- S100a8: ISO from CTD PMID:21971985
- Dnajc13: ISO from ClinVar PMID:25393719
- Cdkn1b: ISO from ClinVar; ISO PMID:9171997
- Snx10: ISO from ClinVar PMID:25741868
- Pou4f1: ISO from CTD PMID:18206229
- Aco2 (aconitase 2): ISO from ClinVar PMID:25741868
- Cacna1d (calcium voltage-gated channel subunit alpha1 D): ISO from ClinVar PMID:28492532
- Kit: ISO from CTD; ISO from OMIM; ISO from ClinVar PMID:15790786; 1 more
- Brd7: ISO from ClinVar; ISO PMID:18772500 | susceptibility, ISO PMID:18772500
- Usp18: ISO from ClinVar PMID:25741868
- Chi3l1: severity, ISO PMID:16361549
- Ciita: ISO from ClinVar PMID:28492532
- Gfi1b (growth factor independent 1B transcriptional repressor): ISO PMID:17156408
- Diaph3 (diaphanous-related formin 3): ISO from ClinVar PMID:25741868
- Kat6a: ISO from ClinVar; ISO PMID:12676584
- C2cd3: ISO from ClinVar PMID:25741868
- Hsd17b4: ISO from ClinVar PMID:25741868
- Ccnd2: ISO from CTD PMID:27798625
- Rfwd3: ISO from ClinVar PMID:28492532
- Phf6: ISO from ClinVar | severity, ISO PMID:31186809
- Thada: ISO from ClinVar PMID:25741868
- Fdxr: ISO from ClinVar PMID:25741868
- Ifih1: ISO from ClinVar PMID:25741868
- Max: ISO from ClinVar PMID:28492532
- Rtn2 (reticulon 2): ISO from ClinVar PMID:25741868
- Crebbp: ISO PMID:12461753; ISO from ClinVar PMID:27993330; ISS from MouseDO
- Ccdc88c: ISO from ClinVar PMID:18414213
- Runx3: ISO from CTD PMID:18206229
- Dnah9: ISO from ClinVar PMID:25741868
- Prkg1 (protein kinase cGMP-dependent 1): ISO from ClinVar PMID:25741868
- Myc (MYC proto-oncogene, bHLH transcription factor): ISO from CTD PMID:25956709
- Phka2: ISO from ClinVar PMID:17689125
- Fyb1 (FYN binding protein 1): ISO from ClinVar PMID:25741868
- Nus1: ISO from ClinVar PMID:28492532
- Ccl2: ISO PMID:17822317 | treatment, ISO PMID:25382729
- Ptpro: ISO from ClinVar PMID:25741868
- Clcn5: ISO from ClinVar PMID:25741868
- Mybl2: ISO from ClinVar; ISS from MouseDO
- Zfyve26: ISO from ClinVar PMID:25741868
- Nf1: ISO from CTD PMID:21441929; ISO from ClinVar PMID:28492532 | disease progression, ISO PMID:12518368 | severity, ISO PMID:23460398
- Cwc27 (CWC27 spliceosome associated cyclophilin): ISO from ClinVar PMID:25741868
- Wt1: ISO from ClinVar PMID:18559874; ISO from CTD PMID:19822134
- Tp53: ISO from ClinVar PMID:10089074; ISO from ClinVar PMID:10802655; ISO from ClinVar PMID:11051239; 4 more | disease progression, ISO PMID:24836762; ISO PMID:25412846 | treatment, ISO PMID:25573287
- Pex12: ISO from ClinVar PMID:15542397
- Bcl2: ISO from ClinVar; ISO from CTD PMID:23906301 | severity, ISO PMID:19520430; ISO PMID:25216797 | susceptibility, ISO PMID:25957891
- Cpt1a: ISO from ClinVar PMID:25741868
- Ift172: ISO from ClinVar PMID:25741868
- Mtrr: ISO from ClinVar | susceptibility, ISO PMID:18774170
- Ift81: ISO from ClinVar PMID:25741868
- Ptgs1: ISO from ClinVar PMID:25741868
- Syt2: ISO from ClinVar PMID:25741868
- Dld: ISO from ClinVar PMID:25741868
- Ivd: ISO from ClinVar PMID:25741868
- Mthfr: ISO PMID:17156840
- Tert: ISO from CTD; ISO from OMIM; ISO from ClinVar PMID:15814878 | disease progression, ISO PMID:23826993
- Cebpa: ISO from OMIM; ISO from ClinVar PMID:11242107; ISO from CTD PMID:18987666; 1 more
- Abl1: ISO PMID:12161353
- Mx1: ISO from ClinVar; ISO from CTD PMID:17330099
- Myo15a: ISO from ClinVar PMID:28492532
- Slc6a6: ISO from ClinVar; ISO from CTD PMID:40369079
- Atm: ISO from ClinVar PMID:11849780
- Casp7: ISO from CTD PMID:17330099
- F3: ISO PMID:2617479
- Myo9b: ISO from ClinVar PMID:25741868
- Aqp9: ISO from CTD PMID:16968895
- Srsf4: ISO PMID:22722453
- Pacs1: ISO from ClinVar PMID:25741868
- Vhl: ISO from ClinVar PMID:17024664
- Ltbp4: ISO from ClinVar PMID:28492532
- Capg: ISO from CTD PMID:18206229
- Baalc: ISO from CTD PMID:19822134
- Nqo1: ISO PMID:19456854
- Cwf19l1: ISO from ClinVar PMID:25741868
- Dhx15: ISO from CTD PMID:27798625
- Cdkn2a_v2: ISO PMID:11697625
- Sec24d: ISO from ClinVar PMID:25741868
- Sp110: ISO from ClinVar PMID:25741868
- Pde4b: ISO from CTD PMID:17330099
- Atp2a1: ISO from ClinVar PMID:25741868
- Gstm1: disease progression, ISO PMID:18035413; ISO PMID:22924777 | susceptibility, ISO PMID:11488937
- Acsl6: ISO PMID:10502316
- Septin9: ISO from ClinVar; ISO from CTD PMID:10339604
- Itga4: ISO from ClinVar PMID:25741868
- Rgs2: ISO from CTD PMID:17330099
- Lpin1: ISO from ClinVar PMID:25741868
- Pygm: ISO from ClinVar PMID:25741868
- Cdkn2a: ISO PMID:11697625 | disease progression, ISO PMID:11064355
- Abcc4: ISO from ClinVar PMID:25741868
- Hibch: ISO from ClinVar PMID:25741868
- Nup205: ISO from ClinVar PMID:25741868
- Lck: ISO from ClinVar PMID:25741868
- Irf2bp2: ISO from ClinVar PMID:25741868
- Foxo1: ISO from CTD PMID:17330099
- Muc16: ISO from ClinVar PMID:25741868
- Il12rb1: ISO from ClinVar PMID:28492532
- Mttp: ISO from ClinVar PMID:25741868
- Capn2: ISO from ClinVar; ISO from CTD PMID:17330099
- Pygl: ISO from ClinVar PMID:25741868
- Vars2: ISO from ClinVar PMID:28492532
- Pot1: ISO from ClinVar PMID:25741868
- Mecp2 (methyl CpG binding protein 2): ISO from ClinVar PMID:34837432
- Tfpi2: ISO PMID:22052167
- Fan1: ISO from ClinVar PMID:28492532
- Polr3a: ISO from ClinVar PMID:16199547
- Kmt2a (lysine methyltransferase 2A): ISO from CTD PMID:10339604; ISO PMID:8361504; ISS from MouseDO | ameliorates, ISO PMID:26927674 | treatment, ISO PMID:33542482
- Tsc1: ISO from ClinVar PMID:25741868
- Atp1b1: ISO from CTD PMID:17330099
- Dpyd: ISO from ClinVar PMID:10071185
- Col11a1: ISO from ClinVar PMID:28492532
- Tfg: ISO from ClinVar PMID:25741868
- Rnf13: ISO from ClinVar PMID:17576681
- Lss (lanosterol synthase): ISO from ClinVar PMID:17576681
- Alg8: ISO from ClinVar PMID:25741868
- Runx1: ISO from OMIM; ISO from ClinVar PMID:10068652; ISO PMID:11023523; 2 more | disease progression, ISO PMID:12760263; ISO PMID:19808697
- Gas2l1: ISO from CTD PMID:17330099
- Sgpl1: ISO from ClinVar PMID:25741868
- Stat1: ISO from ClinVar PMID:25741868
- Mecom (MDS1 and EVI1 complex locus): ISO from ClinVar; ISO from CTD PMID:30472098
- Map4: ISO from ClinVar PMID:25741868
- Sod2: ISO PMID:1596865 | disease progression, ISO PMID:16769586
- Anxa5: ISO from CTD PMID:17330099
- Btg1: disease progression, ISO PMID:15449376
- Cd33 (CD33 molecule): ISO from CTD PMID:12921496; ISO from ClinVar PMID:25741868
- Enah: ISO from CTD PMID:26237430
- Gsr: ISO PMID:24191316
- C8a: ISO from ClinVar PMID:28492532
- Mycbp2: ISO from ClinVar PMID:25741868
- Lbr: ISO from ClinVar PMID:18382993
- Abcb6: ISO from ClinVar PMID:25741868
- Gstt1: disease progression, ISO PMID:18035413 | susceptibility, ISO PMID:11488937
- Brd4: ISO from ClinVar; ISO PMID:21814200
- Sh3bp2: ISO from ClinVar PMID:28492532
- Adamts10 (ADAM metallopeptidase with thrombospondin type 1 motif, 10): ISO from ClinVar PMID:25741868
- Mrps7: ISO from ClinVar PMID:28492532
- Rpl22: ISO from ClinVar PMID:22976955
- Nras: ISO from ClinVar PMID:10598665; ISO from ClinVar PMID:17332249; ISO PMID:21283084; 1 more | disease progression, ISO PMID:18952898; ISO PMID:25204082
- Ca8: ISO from ClinVar PMID:25741868
- Cyp11b2 (cytochrome P450, family 11, subfamily b, polypeptide 2): ISO from ClinVar PMID:15807871
- Trappc11: ISO from ClinVar PMID:17576681
- Lacc1: ISO from ClinVar PMID:25741868
- Mn1: ISO from CTD PMID:19822134
- Nlrp1a: ISO from ClinVar PMID:25741868
- Sil1: ISO from ClinVar PMID:25741868
- Ctsh: ISO from ClinVar; ISO from CTD PMID:17330099
- Megf8: ISO from ClinVar PMID:28492532
- Nup93: ISO from ClinVar PMID:25741868
- Cyp1a1: ISO PMID:19456854 | disease progression, ISO PMID:15996939
- Clpb: ISO from ClinVar PMID:25741868
- Pdcd1: treatment, ISO PMID:26712908
- Cacnb2 (calcium voltage-gated channel auxiliary subunit beta 2): ISO from ClinVar PMID:28492532
- Pax6: ISO from ClinVar PMID:17576681
- Myh11: ISO from CTD PMID:18206229
- Cacna1h: ISO from ClinVar PMID:25741868
- Csf1r: ISO from ClinVar; ISO from CTD PMID:1390197
- Fhl2: ISO from CTD PMID:17330099
- Srsf2: severity, ISO PMID:22431577
- Espl1: ISO from ClinVar PMID:25741868
- Sos1: ISO from ClinVar PMID:10675333
- Tlr7 (toll-like receptor 7): ISO from ClinVar PMID:25741868
- Anapc2: ISO PMID:26046517
- Ercc6: ISO from ClinVar PMID:25741868
- H1f2: ISO from CTD PMID:17330099
- Fanca: ISO from ClinVar; ISO PMID:14749703; ISO from ClinVar PMID:15643609
- Cog6: ISO from ClinVar PMID:28492532
- Il4r: ISO from ClinVar; ISO from CTD PMID:11918534
- Myh7b: ISO from ClinVar PMID:28492532
- Tmem126a: ISO from ClinVar PMID:25741868
- Ndufv3: ISO from ClinVar PMID:24033266
- Gata1: disease progression, ISO PMID:7579412
- Col9a2: ISO from ClinVar PMID:17576681
- Psip1: ISO from CTD PMID:17330099
- Dctn1: ISO from ClinVar PMID:19506225
- Gata2: ISO from ClinVar PMID:16199547; ISO from ClinVar PMID:20040766; ISO from CTD PMID:21892158; 1 more | disease progression, ISO PMID:22786876; ISO PMID:25241285 | susceptibility, ISO from OMIM
- Eif4ebp1: ISO from CTD PMID:19458359
- Col4a5 (collagen type IV alpha 5 chain): ISO from ClinVar PMID:10094548
- Nup214: ISO from CTD; ISO from OMIM
- Tcea2 (transcription elongation factor A2): ISO from CTD PMID:17330099
- Picalm: ISO from CTD; ISO from OMIM; ISO from ClinVar PMID:24033266 | susceptibility, ISO PMID:12461747
- Ranbp2: ISO from ClinVar PMID:28492532
- Anxa11 (annexin A11): ISO from ClinVar PMID:25741868
- Sdha: ISO from ClinVar PMID:25741868
- Sparc (secreted protein acidic and cysteine rich): ISO from CTD PMID:18206229
- Itgb3: ISO PMID:23770013 | treatment, ISO PMID:23770013
- Sec23b: ISO from ClinVar PMID:26522472
- Mefv: susceptibility, ISO PMID:22351163
- Ctr9: ISO from ClinVar PMID:28492532
- Pts (6-pyruvoyl-tetrahydropterin synthase): ISO from ClinVar PMID:28492532
- Ago3 (argonaute RISC catalytic component 3): ISO from ClinVar PMID:28492532
- Itch: ISO from ClinVar PMID:25741868
- Afg2a: ISO from ClinVar PMID:25741868
- Cdkn2b: ISO PMID:14681685; ISO PMID:9001419 | disease progression, ISO PMID:11064355; ISO PMID:15863205 | susceptibility, ISO PMID:25616284 | treatment, ISO PMID:27168825
- Serpina1: ISO from ClinVar PMID:24033266
- Spi1: ISO from CTD PMID:26237430; ISS from MouseDO
- Fancd2 (FA complementation group D2): ISO from ClinVar PMID:17436244
- Cubn: ISO from ClinVar PMID:25741868
- Tcn2: ISO PMID:1059479
- Synj1: ISO from ClinVar PMID:25741868
- Crb2 (crumbs cell polarity complex component 2): ISO from ClinVar PMID:25741868
- Tfr2: disease progression, ISO PMID:15015967
- Csf2: ISO from CTD PMID:21441929 | treatment, ISO PMID:1826536
- Pgap1: ISO from ClinVar PMID:24784135
- Stat2: ISO from ClinVar PMID:28492532
- Piga: ISO from ClinVar PMID:10087994
- Ubr4: ISO from ClinVar PMID:25741868
- Taf13: ISO from ClinVar PMID:25741868
- Katnal2: ISO from ClinVar PMID:28492532
- S100a10: ISO from CTD PMID:17330099
- Dnmt3b: ISO PMID:11222358 | disease progression, ISO PMID:23251566 | susceptibility, ISO PMID:16194411; ISO PMID:24069326
- Brd2: ISO from ClinVar PMID:28492532
- Spg11: ISO from ClinVar PMID:19466474
- Dnah11: ISO from ClinVar PMID:24033266
- Gabbr2: ISO from ClinVar PMID:28492532
- Wnk1: ISO from ClinVar PMID:25741868
- Pvr: ISO from ClinVar; ISO from CTD PMID:29855615
- Nprl3: ISO from ClinVar PMID:25741868
- Map3k7: ISO from ClinVar PMID:28492532
- Hgf: ISO from CTD PMID:22683780
- Spry4: ISO from CTD PMID:25822087
- Rpgr: ISO from ClinVar PMID:24033266
- Wdr37: ISO from ClinVar PMID:25741868
- Nat2: susceptibility, ISO PMID:21888617
- Socs1: ISO PMID:12759928
- Lyl1: ISO from CTD PMID:16094422
- Atp13a2: ISO from ClinVar PMID:18414213
- Nsd1: ISO from ClinVar PMID:12464997 | severity, ISO PMID:23630019
- Pim2: ISO from CTD PMID:19458359
- Prepl: ISO from ClinVar PMID:25741868
- Ddx11: ISO from ClinVar PMID:25741868
- Rb1 (RB transcriptional corepressor 1): ISO from ClinVar PMID:25741868
- Cyp2b3: susceptibility, ISO PMID:19144407
- Dnajb11: ISO from ClinVar PMID:25741868
- Exo1: ISO from ClinVar PMID:28492532
- F2: ISO from ClinVar PMID:28492532
- Gfi1: ISO from CTD PMID:17330099 | susceptibility, ISO PMID:20075157
- Fbn2: ISO from ClinVar PMID:25741868
- Tnfsf8: ISO from CTD PMID:10512160
- Rab27a: ISO from ClinVar PMID:25741868
- Zbtb7a: ISO from CTD PMID:27798625
- Pdgfrb: ISO from ClinVar PMID:25741868
- Aars2: ISO from ClinVar PMID:25741868
- Pla2g4a: ISO from ClinVar PMID:25741868
- Msh6: ISO from ClinVar PMID:25741868
- Kmt2b (lysine methyltransferase 2B): susceptibility, ISO PMID:25079327
- Cdan1: ISO from ClinVar PMID:25741868
- Pramex1 (PRAME like, X-linked 1): ISO PMID:20376794
- Tubb2a: ISO from CTD PMID:17330099
- Cpt2 (carnitine palmitoyltransferase 2): ISO from ClinVar PMID:10090476
- Asxl2: ISO from ClinVar; ISO from CTD PMID:27798625
- Rnaseh2c: ISO from ClinVar PMID:25500883
- Mlf1: ISO PMID:15659732
- Mtr: ISO from ClinVar PMID:25741868
- Morc2: ISO from ClinVar PMID:25741868
- Kdm6a: ISO from ClinVar PMID:18414213
- Gapvd1: ISO from ClinVar PMID:25741868
- Anxa4: ISO from ClinVar; ISO from CTD PMID:17330099
- Gsn: ISO from ClinVar PMID:25741868
- Scarb1: ISO from ClinVar PMID:25741868
- Cd86: ISO from ClinVar; ISO PMID:19197726 | severity, ISO PMID:16115907
- Hspb1: ISO from CTD PMID:17330099
- Ndrg1: ISO from ClinVar PMID:25741868
- Eif2b3: ISO from ClinVar PMID:25741868
- Bach2: ISO from ClinVar; ISO from CTD PMID:21441929
- Nphp1: ISO from ClinVar PMID:25741868
- Plcb1: severity, ISO PMID:20516454
- Csf3r: ISO PMID:21911095; ISO from ClinVar PMID:23604229 | disease progression, ISO PMID:24746896 | susceptibility, ISO PMID:9001427
- Cfhr1: susceptibility, ISO PMID:26317246
- Cyp2d4: ISO from ClinVar PMID:15159443 | susceptibility, ISO PMID:11037802 | treatment, ISO PMID:21518482
- Tnfaip3: ISO from ClinVar PMID:25741868
- Sbds: ISO from ClinVar PMID:12496757
- Anxa2: ISO from CTD PMID:17330099
- Hspg2 (heparan sulfate proteoglycan 2): ISO from ClinVar PMID:26467025
- Zfp91: IDA PMID:12738986
- Washc5: ISO from ClinVar PMID:25741868
- Cbfb: ISO from ClinVar; ISO from CTD PMID:18206229
- Slc17a5 (solute carrier family 17 member 5): ISO from ClinVar PMID:25741868
- Nop10: ISO from ClinVar PMID:25741868
- Sik1 (salt-inducible kinase 1): ISO from ClinVar PMID:25741868
- Vopp1 (VOPP1 WW domain binding protein): ISO from CTD PMID:18206229
- Ift74: ISO from ClinVar PMID:16199547
- Sf3b1: ISO from ClinVar PMID:25741868
- Atp6v0a2: ISO from ClinVar PMID:17576681
- Pdha1: ISO from ClinVar PMID:25741868
- Lrp5: ISO from ClinVar PMID:15024691
- Jak3: ISO from ClinVar PMID:28492532
- Erg: ISO from ClinVar; ISO from CTD PMID:19822134
- Cdk6: ISO from ClinVar; ISO from CTD PMID:18206229
- Cdkn2a_v1: ISO PMID:11697625
- Nars2: ISO from ClinVar PMID:25741868
- Ctla4: ISO PMID:19092854
- Cxcr4: disease progression, ISO PMID:24035716 | treatment, ISO PMID:26031918
- Eogt: ISO from ClinVar PMID:25741868
- Vps45: ISO from ClinVar PMID:25741868
- Fermt3: disease progression, ISO PMID:22391155
- Etfdh (electron transfer flavoprotein dehydrogenase): ISO from ClinVar PMID:28492532
- Ak2: ISO from ClinVar PMID:28492532
- Ankrd26: ISO from ClinVar PMID:25741868
- Tgds: ISO from ClinVar PMID:28492532
- Gpi: ISO from ClinVar PMID:25741868; ISO PMID:6589021
- Itga2b: ISO from ClinVar PMID:25741868
- Ripor2: ISO from ClinVar PMID:28492532
- Tsc2: ISO from CTD PMID:19250671
- Taldo1: ISO from ClinVar PMID:25741868
- Piezo1 (piezo-type mechanosensitive ion channel component 1): ISO from ClinVar PMID:25741868
- Lct: ISO from ClinVar PMID:25741868
- Sacs: ISO from ClinVar PMID:19779133
- Dbt: ISO from ClinVar PMID:25741868

Genes annotated directly: ISO from ClinVar (4246):
Cracd, Trank1, Slc71a2, Trim66, Strip2, Cep41, Dock2, Iqcb1, Ep400, Adat1, Nr6a1, Tmem245, Btn2a2, Cdk1, Ccdc9, Tbc1d10c, Nlrp5, Zfp13, Zkscan8, Vav2, Dscam, Atl2, Ppp6c, Chchd3, Kif4a,
Bltp3b, Avil, Scml4, Eif4g3, Gpr132, Ppp3ca, Cep131, Tmtc4, Spock3, Caprin1, Casd1, Suds3, Wdr33, Herc6, Slc15a4, Etfbkmt, Capza2, Hscb, Ankrd22, Lrp2, Tmem182, Tmem175, Mib1, Mgrn1, Atf6,
Skida1, Hint3, Unc119b, Cog2, Rsbn1l, Sdad1, Man2b1, Spc25, Prpf19, Vps53, Trabd, Mapre2, Per2, Zdhhc8, Phc3, Ahcyl2, Poldip2, Zfp692, Herc4, Ddo, Zfx, Tmem192, Tmem107, Atp2b2, Btrc,
Wdr75, Msh4, Mapk14, Adgra2, Zranb3, Llgl2, Cox18, Klhl10, Hcfc1, Lamc3, Ano3, Tcf7l2, Decr2, Slmap, Nphp4, Mlec, Aasdh, Cchcr1, Nf2, Rap2a, Cul2, Noc3l, Grik5, Mideas, Tnrc18,
Itgam, Abi1, Zbp1, Ctnnal1, Wdr70, Pigg, Celf1, Rrp1b, Mcm7, Sulf2, Iba57, RT1-Hb-ps1, Zfp560, Snx13, Anxa10, Slc25a26, Fgfr4, Etaa1, Bst1, Dstyk, L3mbtl1, Pm20d2, L2hgdh, Unc5a, Rbm47,
Capn7, Thoc1, Stau2, Cfap68, Epb41l4a, Lhfpl1, Setd1b, Ets1, Pvt1, Abca13, Parp2, Galnt14, Gpr156, Elovl7, Nup54, Slk, Cop1, Heatr4, Wdr41, Tmigd1, Nucb2, Virma, Jph4, Rtkn, Srp68,
Cpsf6, Tmem87b, Caln1, Slc35d1, E2f7, Hk3, Pik3c2b, Lipn, Rpf2, Mbd2, Kars1, Rbbp9, Uty, Tcerg1, Mroh5, Akap11, Tpcn2, Qki, Polr3k, Mtdh, Slc22a25, Xkrx, Arhgap32, Itih2, Ccdc91,
Anxa13, Mtnap1, Flt4, Gigyf1, Ralgds, Trim10, Vmp1, Donson, Opcml, Runx2, Exoc5, Stat6, Vsig2, Dnah1, Sox6, Zfp395, Pcmtd1, Gtpbp1, Lsp1, Zc3h12c, Rimoc1, Ylpm1, Eci1, Grb2, Adam23,
Tnpo1, Tmem216, Rgs22, Col23a1, Gpr108, Stx11, Entpd7, Ddx47, Yipf5, Abca5, Il6st, Efhc1, Septin7, Dip2c, Creb3l4, Sub1, Trpv1, Kansl1, Ipo4, Mon2, C2h5orf22, Skil, Fgfr1op2, Anln, Gls,
Tgm3, Pdss2, Deptor, Kpna3, Kcnmb3, Stx1a, Eea1, Insr, Limk2, Catsperd, Wdr27, Gipc2, Lcn6, Pttg1, Slc25a33, Ttll10, Shprh, Usp32, Cep295, Gosr1, Irgm, Ufl1, Plbd2, Abca8a, Ankzf1,
Ankle2, Stxbp5l, Marcks, Zbed5-ps1, Dusp14, Hcfc2, Lmtk2, Ubr1, Pnpla8, Tulp4, Dlk2, Dop1b, Cggbp1, Steap3, Arhgap20, Serinc2, Spin1, Atxn7l1, Pabpc1l, Pdcd5, Ddx51, Tada2a, Ulk2, Tnk2, Ap1b1,
Supt16h, C18h5orf63, Kif1b, Yeats4, Nedd9, Pfkm, Lars1, Slc35f2, Sh3pxd2b, Kdm3a, Hotairm1, Erc1, Ttc13, Prrt4, Rpa1, Fbxl17, Kiaa0930, Mpp4, Map3k13, Plxnc1, Vwde, Dtna, Pkd1l2, Cdc42bpb, Ppp6r2,
Hapln3, Foxred2, Kif2a, Aak1, Sbf1, Il24, Matr3, Arglu1, Slc25a51, Top3b, Zw10, Zc3h3, Sanbr, Sco1, Plpp1, Pdzd8, Nol11, Golga3, Bbs1, Snrnp48, Sult1e1, Ssc5d, Rpl13, Hdac10, Lmf1,
Blmh, Enpep, Srrt, Lcn10, Zfp518b, Myrip, Lsm12, Tex46, Ephb4, Inava, Hnrnpll, Cntln, Srgap3, Zfp606, Hbs1l, Shank3, Slc49a4, Antxrl1, Spmap2, Pias1, Carm1, Atp9b, Slc37a3, Lamp2, Spata6l,
Utrn, Bank1, Cimip2b, Zcchc14, Usp49, Nutm1, Col14a1, Cav3, Napepld, Snapc3, Zfp18, Impa2, Glrx3, Gemin5, Ercc4, Vwce, Dpy19l3, Il27ra, Dcp1b, Srp19, Fndc3b, Rlig1, Xk, Rbbp8, Stk25,
Cldn6, B3galnt1, Rchy1, Dhx36, Sema4d, Tkfc, Dnaaf10, Pip5k1a, Nsfl1c, Trmt9b, Srsf11, Lrrc8a, Net1, Kcnq4, Rbms1, Dnai7, Pbx2, Tex29, Rpl22l1, Rexo2, Fsd1l, Mfsd1, Tead1, Dpp10, Scarf1,
Fgf17, Slc9a5, Suz12, Bzw2, Myom2, Papola, Gas2, Map3k15, Itpripl1, Lrrc69, Syt15, Gphn, Cotl1, Naa35, Cgref1, Colgalt2, Ldlrad2, Cdc20, Saxo5, Ttc39b, Plxna3, Cyp2s1, Bbs4, Coro2a, Pnrc1

Disease: acute myeloid leukemia
A myeloid leukemia that is characterized by the rapid growth of abnormal white blood cells that accumulate in the bone marrow and interfere with the production of normal blood cells.
Identifier: DOID:9119
Synonyms: acute myeloblastic leukaemia; acute myeloblastic leukemia; acute myeloblastic leukemias; Acute Myelocytic Leukemia; Acute Myelocytic Leukemias; acute myelogenous leukaemia
Parent terms: is a myeloid leukemia
Child terms with annotated genes: acute promyelocytic leukemia (60); childhood acute myeloid leukemia (1); acute erythroid leukemia (13); acute myelomonocytic leukemia (7); acute megakaryocytic leukemia (25); acute monocytic leukemia (3); Familial Platelet Disorder with Associated Myeloid Malignancy (3); Therapy-related Acute Myeloid Leukemia (4); Familial Erythroleukemia (1); Monosomy 7 Myelodysplasia and Leukemia Syndrome (2)
